Organism: Mus musculus
Source: Gene Ontology annotations
Aspect: biological process
Evidence codes: IMP mutant phenotype

Genes annotated directly (1):
- Fgfr2 (fibroblast growth factor receptor 2): involved in, IMP PMID:20345253

GO term: fibroblast growth factor receptor signaling pathway involved in positive regulation of cell proliferation in bone marrow
The series of molecular signals generated as a consequence of a fibroblast growth factor receptor binding to one of its physiological ligands, which activates or increases the frequency, rate or extent of cell proliferation in the bone marrow.
Identifier: GO:0035604
Synonyms: FGF receptor signaling pathway involved in positive regulation of cell proliferation in bone marrow; FGFR signaling pathway involved in positive regulation of cell proliferation in bone marrow; fibroblast growth factor receptor signalling pathway involved in positive regulation of cell proliferation in bone marrow
Parent terms: is a fibroblast growth factor receptor signaling pathway; part of positive regulation of cell proliferation in bone marrow
